Organism: Homo sapiens
Source: ChEA3 tissue library, osteoblast
Content: genes co-expressed with the factor in samples of this tissue

Co-expressed genes (300):
FDX1, SMIM19, MSANTD1, RP9P, POLR3GL, C1orf54, PSTK, LINC02694, ZNG1B, DNAJC19, RPL7P61, SLC2A4, SNHG32, PRAMEF33, PYURF, OR1I1, GCNT1P5, RBIS, OR7E156P, WNT4, OR4F17, TAAR4P, DSCR4, TEX101, LRAT,
FSD2, OR5BD1P, OTOP2, FEZF2, COX11, RP11-380D15.2, SLC16A1P1, C19orf81, IGLV2-23, CETN3, ZCCHC9, DEMA1, CH17-124M20.1, ANAPC16, ACYP1, IFTAP, RP11-641C17.4, RAB44, MTND2P12, TRPM6, MCMDC2, OR1D3P, OR2T35, UGT2B27P, PPIL3,
RP11-844G16.1, NFYB, HMGB1P17, OR1E3, RP11-693I21.1, RPL19P18, ZNF771, LGALS4, COPS5, PRAP1, RP11-583F24.3, KGD4, TNNC2, TUBB8P4, TARM1, RPSAP14, RP11-398J16.1, PKP4P1, LCN15, SSX2, GTF2H5, ZNF3, XPA, SIGLEC22P, MAGEA9B,
ERN2, REM2, C1orf50, SATL1, RP11-613M5.2, SYCE1L, SREK1IP1, TEX47, PDE6C, RP11-690D19.1, KRT26, RIDA, C8orf44, RP11-759A9.2, RP11-270C12.3, RP11-44M6.3, OR5M13P, GSG1L2, PRSS29P, IGKV1D-17, MED30, AC090498.1, RPL7, LMX1A, GSTA9P,
MLIP, WNT10A, RAB13, BBIP1, AGBL2, GAPDHP51, PRR23C, CTD-2396E7.7, LL22NC03-88E1.17, TMEM242, MTND2P8, OR7E145P, RP11-592N21.1, RPL23AP36, OR7A15P, RAB28P1, TEX13D, CDC26, INSM2, TOPAZ1, GKAP1, IGLV6-57, CTD-2651C21.3, ADAM2, C5orf63,
C1orf167, UBE2WP1, IGFL1, SNAPC5, SNX18P23, PTCH2, NDUFAF8, OPRPN, RP11-169D4.3, U82671.8, MRPL32, RP11-603J24.7, CETN1, RP11-321E2.8, RP11-321E2.9, OR4C48P, KCNJ16, MTCO2P31, POU2F3, COX6C, TMPRSS11E, AF013593.1, FRG2IP, OR4C7P, RP11-3K16.1,
RP11-639F1.2, RP11-263C16.2, AC055733.1, DEFB105A, PRR34, RP11-496B10.1, SERPINA2, RNF19BPY, MARK2P5, CYP4F44P, HMX2, RP11-515C16.1, UGT2B28, RP11-158I3.1, TRAJ16, FAM30B, ZNF965P, GOLGA5P1, RP11-630H24.3, SOX14, BCL9P1, MTCO3P20, BCRP6, DUXAP3, RP11-507F16.1,
TRAPPC2P7, AC138623.1, AF228730.5, DHFRP2, KRT18P43, RP11-104D21.2, RP11-191L9.5, RP11-399L7.3, RP11-463J7.3, RP11-488I4.2, RPSAP65, TRBV7-7, AC009892.2, AC079907.1, CTB-49A3.1, FLT1P1, MED13P1, MTND1P17, OR4A21P, RBMY1F, RHAG, RP11-10F11.3, RP11-12N13.2, RP11-368M16.8, RP11-393B14.2,
RP11-424I3.1, RP11-812E19.13, RPL12P5, ELOCP12, ELOCP6, VN1R65P, HMGN2P22, LOC401913, KRTAP10-12, OSBPL9P4, CTD-2037K23.1, TRAJ42, LCE1E, AC009541.1, AC006326.3, AMMECR1LP1, OR51A8P, MRPL13, RP11-98P2.1, MORN2, RP11-247I13.6, RPS23P6, GU182352.1, ARMCX7P, MEIG1,
HBA1, KIAA1210, RBMY1J, IGHV1-3, OR4A5, KRTAP10-2, RP11-427E4.1, C9orf152, ENY2, MTCYBP29, CICP11, SVIP, CNIH4, OR6C64P, RP1-101K10.4, SV2C, RP11-134L4.2, CKS1BP7, RWDD1, GUCA2B, RP11-404F10.5, AC004022.8, TLCD5, HNRNPH1P2, RP11-358D17.1,
B3GALT1, CTB-70D19.1, RP11-107P7.6, KRT126P, HHATL, AC073476.1, RP11-508N22.6, RPL31, COMMD6, RHOV, PTS, ZNF648, CTD-2014B16.1, RP11-209M4.1, RPS3AP47, RP11-54C4.2, SLC22A10, OR4F15, CTRC, OR2AK2, DEFB118, ITGA2B, RP5-1128N12.2, RP11-580P21.1, YBEY,
SUMO2P17, CRYBA1, RPA2P2, DOCK8-AS1, RP11-521C20.1, LRRC26, ITGAE, SLCO1B1, HMGN2P31, TCEAL5, RP11-229C3.4, LYZL2, AC010412.1, AC022405.1, CTD-2026D20.3, C22orf39, SF3B6, HNRNPA3P16, FEM1AP3, IFT20, OR2W5, MTATP6P9, RP11-716D19.1, KRTAP4-4, ZNF32

Transcription factor: ZNF599 (zinc finger protein 599)
